UDP-N-acetyl-D-galactosamine biosynthesis I
Homo sapiens, Biocyc, Enrichment Map gene sets

Identifier: PWY-5512

Genes (1):
GALE
